Organism: Mus musculus
Source: Mouse Genome Informatics, Mammalian Phenotype annotations of single-gene genotypes

Genes whose perturbation gives this phenotype (10):
- Mthfd1l (methylenetetrahydrofolate dehydrogenase (NADP+ dependent) 1-like): Mthfd1l<tm1b(EUCOMM)Wtsi>/Mthfd1l<tm1b(EUCOMM)Wtsi> PMID:23267094
- Ptch1 (patched 1): Ptch1<wig>/Ptch1<wig> PMID:21305688
- pal: pal/pal PMID:21305688
- Dkk1 (dickkopf WNT signaling pathway inhibitor 1): Dkk1<tm1Lmgd>/Dkk1<tm1Lmgd> PMID:11702953
- Hhat (hedgehog acyltransferase): Hhat<Tg(TFAP2A-cre)1Will>/Hhat<Tg(TFAP2A-cre)1Will> PMID:23055936
- Ctnnb1 (catenin beta 1): Ctnnb1<tm1.2Wvv>/Ctnnb1<tm1.2Wvv> PMID:21307168
- Kdr (kinase insert domain protein receptor): Kdr<orv>/Kdr<orv> PMID:21305688
- Dlx6 (distal-less homeobox 6): Dlx5/Dlx6<tm1Levi>/Dlx5/Dlx6<tm1Levi> PMID:12434331
- Aldh1a2 (aldehyde dehydrogenase family 1, subfamily A2): Aldh1a2<grim>/Aldh1a2<grim> PMID:21305688
- Dlx5 (distal-less homeobox 5): Dlx5/Dlx6<tm1Levi>/Dlx5/Dlx6<tm1Levi> PMID:12434331

Further genes annotated to more specific terms (1):
Nubp2

Phenotype: abnormal mandibular prominence morphology
any structural anomaly of the paired ventral prominences formed by bifurcation of the first pharyngeal arches in the embryo; the two prominences unite ventrally and fuse to form the mandible and lower lip
Identifier: MP:0010939
Synonyms: abnormal mandibular process morphology
Parent terms: is a abnormal craniofacial development
Child terms with annotated genes: small mandibular prominence (1)
